Organism: Homo sapiens
Source: Harmonizome dataset DGIdb Drug Targets 2026
Set type: drug
Association: protein-drug associations by data aggregation and curation
Measurement: association by data aggregation

Genes (12):
- FGF1 (fibroblast growth factor 1)
- GALK1 (galactokinase 1)
- TDP1 (tyrosyl-DNA phosphodiesterase 1)
- KMT2A (lysine methyltransferase 2A)
- MPHOSPH8 (M-phase phosphoprotein 8)
- POLH (DNA polymerase eta)
- APEX1 (apurinic/apyrimidinic endodeoxyribonuclease 1)
- POLB (DNA polymerase beta)
- POLI (DNA polymerase iota)
- POLK (DNA polymerase kappa)
- HSD17B10 (hydroxysteroid 17-beta dehydrogenase 10)
- EHMT2 (euchromatic histone lysine methyltransferase 2)

Gene list: SURAMIN HEXASODIUM
Link: https://dgidb.org/results?searchType=drug&searchTerms=SURAMIN HEXASODIUM
